sodium channel activity
Macaca mulatta, Gene Ontology annotations

Enables the energy-independent facilitated diffusion of a sodium ion through a transmembrane aqueous pore or channel.

Identifier: GO:0005272
Parent terms: is a monoatomic cation channel activity; is a sodium ion transmembrane transporter activity
Child terms with annotated genes: voltage-gated sodium channel activity (23); ligand-gated sodium channel activity (17); bile acid-gated sodium channel activity (1)
Aspect: molecular function
Evidence codes: IBA biological aspect of ancestor; IEA electronic annotation

Genes annotated directly (4):
- SCNN1A (sodium channel epithelial 1 subunit alpha): enables, IEA | contributes to, IEA
- SCNN1B (sodium channel epithelial 1 subunit beta): enables, IEA | contributes to, IEA
- SCNN1G (sodium channel epithelial 1 subunit gamma): enables, IEA | contributes to, IEA
- PKD2L1 (polycystin 2 like 1, transient receptor potential cation channel): enables, IBA; IEA

Genes annotated directly: enables, IEA (18):
ASIC1, ASIC2, ASIC3, ASIC4, ASIC5, KCNK1, KCNK3, KCNK9, MCOLN1, MCOLN3, NALCN, P2RX7, PKD2, SCN9A, SCNN1D, SLC4A11, TRPM5, TRPV3

Further genes annotated to more specific terms (27):
- CACNA1G (calcium voltage-gated channel subunit alpha1 G)
- CACNA1H (calcium voltage-gated channel subunit alpha1 H)
- CACNA1I (calcium voltage-gated channel subunit alpha1 I)
- GRIK1 (glutamate ionotropic receptor kainate type subunit 1)
- GRIK2 (glutamate ionotropic receptor kainate type subunit 2)
- GRIK3 (glutamate ionotropic receptor kainate type subunit 3)
- GRIK4 (glutamate ionotropic receptor kainate type subunit 4)
- GRIK5 (glutamate ionotropic receptor kainate type subunit 5)
- GRIN1 (glutamate ionotropic receptor NMDA type subunit 1)
- HCN1 (hyperpolarization activated cyclic nucleotide gated potassium channel 1)
- HCN2 (hyperpolarization activated cyclic nucleotide gated potassium and sodium channel 2)
- HCN3 (hyperpolarization activated cyclic nucleotide gated potassium channel 3)
- HCN4 (hyperpolarization activated cyclic nucleotide gated potassium channel 4)
- SCN10A (sodium voltage-gated channel alpha subunit 10)
- SCN11A (sodium voltage-gated channel alpha subunit 11)
- SCN1A (sodium voltage-gated channel alpha subunit 1)
- SCN2A (sodium voltage-gated channel alpha subunit 2)
- SCN2B (sodium voltage-gated channel beta subunit 2)
- SCN3A (sodium voltage-gated channel alpha subunit 3)
- SCN3B (sodium voltage-gated channel beta subunit 3)
- SCN4A (sodium voltage-gated channel alpha subunit 4)
- SCN4B (sodium voltage-gated channel beta subunit 4)
- SCN5A (sodium voltage-gated channel alpha subunit 5)
- SCN8A (sodium voltage-gated channel alpha subunit 8)
- TMEM43 (transmembrane protein 43)
- TPCN1 (two pore segment channel 1)
- TPCN2 (two pore segment channel 2)
